# positive regulation of pseudohyphal growth by positive regulation of transcription from RNA polymerase II promoter

Organism: Saccharomyces cerevisiae S288C
Source: Gene Ontology annotations
Aspect: biological process
Evidence codes: IMP mutant phenotype

Any process that activates or increases the frequency, rate or extent of pseudohyphal growth by activating or increasing the frequency, rate or extent of transcription from an RNA polymerase II promoter.

Genes annotated directly (1):
- ASH1 (DNA-binding transcription repressor ASH1): involved in, IMP PMID:11046133

Identifier: GO:1900461
Parent terms: is a positive regulation of transcription by RNA polymerase II; is a positive regulation of pseudohyphal growth
